17440099-Table2
Homo sapiens, Harmonizome dataset GeneSigDB Published Gene Signatures

Study: PMID:17440099
Link: http://genesigdb.org/genesigdb/signaturedetail.jsp?signatureId=17440099-Table2
Set type: PubMedID
Association: gene-PubMedID associations by PubMedID of publication reporting gene signature
Measurement: association by data aggregation

Genes (13):
- LGALS3BP (galectin 3 binding protein)
- IFITM1 (interferon induced transmembrane protein 1)
- A2M (alpha-2-macroglobulin)
- IFI6 (interferon alpha inducible protein 6)
- HBB (hemoglobin subunit beta)
- OAS3 (2'-5'-oligoadenylate synthetase 3)
- BST2 (bone marrow stromal cell antigen 2)
- CD69 (CD69 molecule)
- TNFRSF11B (TNF receptor superfamily member 11b)
- CFB (complement factor B)
- ISG15 (ISG15 ubiquitin like modifier)
- IFIT2 (interferon induced protein with tetratricopeptide repeats 2)
- LIPC (lipase C, hepatic type)
